# PMC3145607__F7

Organism: Homo sapiens
Source: Harmonizome dataset PFOCR Pathway Figure Associations 2023
Set type: pathway

Ingenuity Pathway Analysis (IPA) on genes modulated by BaP in G2/M-enriched MCF-7 cell cultures (Pathway Figure Optical Character Recognition, )

Genes (39):
AKT2 ANKRD29 APBB2 ARNT AUTS2 BAX CABLES2 CARD6 CCN2 CNOT1 COMP COX6A2 DLD DNAJB4 DNAJB9 EGR3 GLYCTK GSTM1 HINT1 HSF1 MEF2D MGMT MPHOSPH6 NBN NFE2L2
NPM1 OSBPL6 PDHA1 PGR PRKCA PRKCE RAB5IF SCAPER SH3RF1 SLC2A1 SUMO1 TP53 TXNIP UBE2K

Study: PMC3145607
Link: https://pfocr.wikipathways.org/figures/PMC3145607__F7.html
